Organism: Schizosaccharomyces pombe
Source: Gene Ontology annotations
Aspect: biological process
Evidence codes: IEA electronic annotation

Genes annotated directly (1):
- gud1: involved in, IEA

GO term: guanine metabolic process
The chemical reactions and pathways involving guanine, 2-amino-6-hydroxypurine, a purine that is one of the five main bases found in nucleic acids and a component of a number of phosphorylated guanosine derivatives whose metabolic or regulatory functions are important.
Identifier: GO:0046098
Synonyms: guanine metabolism
Parent terms: is a purine nucleobase metabolic process
Child terms with annotated genes: guanine catabolic process (1)
